Organism: Rattus norvegicus
Source: Gene Ontology annotations
Aspect: biological process
Evidence codes: ISO sequence orthology

Genes annotated directly (1):
- Foxc1 (forkhead box C1): involved in, ISO

Further genes annotated to more specific terms (26):
Ampd2, Asxl1, Basp1, Cd24, Cd2ap, Cd34, Edn1, Ednra, Ext1, Foxc2, Foxj1, Hs3st3a1, Hs3st3b1, Jag1, Klf15, Lamb2, Magi2, Myo1e, Notch2, Nphs2, Pdgfb, Pecam1, Podxl, Prom1, Ptpro,
Wt1

GO term: glomerular epithelium development
The process whose specific outcome is the progression of the glomerular epithelium over time, from its formation to the mature structure. The glomerular epithelium is an epithelial tissue that covers the outer surfaces of the glomerulus. The glomerular epithelium consists of both parietal and visceral epithelium. Metanephric glomerular parietal epithelial cells are specialized epithelial cells that form tight junctions as a barrier to protein transport. A metanephric glomerular visceral epithelial cell is a specialized epithelial cell that contains 'feet' that interdigitate with the 'feet' of other glomerular epithelial cells in the metanephros.
Identifier: GO:0072010
Parent terms: is a nephron epithelium development; part of glomerulus development
Child terms with annotated genes: glomerular endothelium development (6); metanephric glomerular epithelium development (3); glomerular epithelial cell differentiation (23)
